GO term: histone pre-mRNA DCP binding
Species: Macaca mulatta
Database: Gene Ontology annotations
Description: Binding to the downstream cleavage product (DCP) generated by histone pre-mRNA 3'-end processing.
Identifier: GO:0071208
Parent terms: is a RNA binding
Aspect: molecular function
Evidence codes: IBA biological aspect of ancestor; IEA electronic annotation

Genes annotated directly (2):
- LSM10 (LSM10, U7 small nuclear RNA associated): enables, IBA; IEA
- SNRPB (small nuclear ribonucleoprotein polypeptides B and B1): enables, IEA
